APPL1
Homo sapiens, miEAA, NPInter mature

microRNAs (62):
- hsa-miR-103a-2-5p
- hsa-miR-1243
- hsa-miR-1253
- hsa-miR-1303
- hsa-miR-143-3p
- hsa-miR-145-3p
- hsa-miR-148a-3p
- hsa-miR-181d-5p
- hsa-miR-186-3p
- hsa-miR-200c-3p
- hsa-miR-2053
- hsa-miR-21-3p
- hsa-miR-216a-3p
- hsa-miR-216b-5p
- hsa-miR-217-5p
- hsa-miR-219a-2-3p
- hsa-miR-22-3p
- hsa-miR-223-3p
- hsa-miR-25-3p
- hsa-miR-26b-3p
- hsa-miR-296-3p
- hsa-miR-30c-1-3p
- hsa-miR-30c-2-3p
- hsa-miR-30e-3p
- hsa-miR-3163
- hsa-miR-3168
- hsa-miR-32-3p
- hsa-miR-323b-3p
- hsa-miR-324-3p
- hsa-miR-330-3p
- hsa-miR-34b-3p
- hsa-miR-361-3p
- hsa-miR-363-3p
- hsa-miR-367-3p
- hsa-miR-376a-5p
- hsa-miR-376c-3p
- hsa-miR-4276
- hsa-miR-448
- hsa-miR-449b-3p
- hsa-miR-449c-3p
- hsa-miR-450b-3p
- hsa-miR-494-3p
- hsa-miR-509-3p
- hsa-miR-513a-3p
- hsa-miR-514a-3p
- hsa-miR-520d-3p
- hsa-miR-524-3p
- hsa-miR-545-3p
- hsa-miR-548g-3p
- hsa-miR-550a-3p
- hsa-miR-559
- hsa-miR-568
- hsa-miR-569
- hsa-miR-576-3p
- hsa-miR-590-3p
- hsa-miR-607
- hsa-miR-633
- hsa-miR-708-3p
- hsa-miR-877-3p
- hsa-miR-92a-1-5p
- hsa-miR-92b-3p
- hsa-miR-944
